Gene list: acquired metabolic disease
Species: Homo sapiens
Database: Harmonizome dataset DISEASES Experimental Gene-Disease Association Evidence Scores
Description: A disease of metabolism that has _material_basis_in enzyme deficiency or accumulation of enzymes or toxins which interfere with normal function due to an endocrine organ disease, organ malfunction, inadequate intake, dietary deficiency, or malabsorption. (Human Disease Ontology, DOID_0060158)
Set type: disease
Association: gene-disease associations by integrating evidence from experimental studies
Measurement: genetic association by data aggregation from genome-wide association and other genetic association studies

Genes (830):
BCHE, GC, SPC25, G6PC2, HLA-DRB1, HLA-DQA1, ST13P5, HPS5, ASCL2, ZBTB38, SERPINA12, RSBN1, IL2RA, SH2B3, GDF5, ZPR1, ABO, RNLS, CDK6, PCSK7, CETP, NADSYN1, FN3KRP, NOTCH4, H2BC7,
HK1, PRRC2A, LY6G6C, MPIG6B, BAG6, DLEU1, GPANK1, PKD1L2, LIPC, MTMR11, AMZ1, VWA7, BDNF, LCORL, LDHA, DNAJC27, GPRC5B, NEU1, ADGRG6, MAEA, ERBB3, SH2B1, TFAP2B, SLC30A8, CYP2R1,
TNXB, ADAMTSL3, ATF6B, HLA-DOB, RPS17P5, LINC02875, MAP2K5, ABI2, PRKG2, IKZF4, ABCB11, HSPA1L, NRXN3, PIGC, ITPR2, BMP6, PSMB9, WHR1, CENPW, MUCL3, C6orf15, APOM, HECTD4, C6orf47, RNF5,
SLC44A4, SKIC2, DDX39B, EHMT2, HLA-B, NAA25, NPR3, TBX15, TF, CLEC16A, MTMR3, HORMAD2, FNDC3B, PCSK5, HOXC13, RNPEP, EIF6, MRPL33, HHEX, ACAN, CTLA4, HFE, CTSH, CTRB1, BCL11A,
CRY2, CABLES1, HMGA1, MFAP2, FRS2, PXMP4, PTPN2, ETV5, TCF7L2, ARAP1, GIPR, CSH2, GALNT10, SNHG32, JAZF1, ATAD5, CENPO, RPP21, RBM17, ADCY3, COLGALT2, SLC39A8, ABHD16A, POC5, APOC1,
MUC21, NFKBIL1, LTA, TUBB, AGPAT1, L3MBTL3, BLTP1, RYBP, GSDMB, LEPR, C14orf39, ILRUN, MTNR1B, PTPN22, LSM2, PPP1R11, GHSR, DPYSL5, ZC3H4, MTCH2, DOT1L, ZNF367, RFT1, BRD2, NCR3,
ABCF1, IER3, MADD, SLC22A4, HLA-C, LIN28B-AS1, IGFBP4, C2CD4A, CCDC91, EPB41L1, PTPRJ, DNM3, ANKS1A, GNAT2, SIRPG, NFATC4, CDKAL1, FITM2, FCRL3, TRIM26, TRIM66, FOXA2, CD69, TAP1, IFIH1,
MLXIPL, PRRT1, ARPIN, HLA-DMA, ZNRF3, PRKD2, ETV6, FPGT, POLR1H, SUPT3H, PSORS1C1, GCC1, LY6G5B, LMO7, SOCS2, SLC2A2, TRIM31, TMPRSS6, CAMK2B, TYK2, FTO, BCKDHB, MEG3, PSMB8, LRP1B,
TRIM40, NFE2L3, APOB, LINGO2, PRC1, LTBP1, EDC4, NCKAP5L, LY6G6F, LARP6, GNPDA2, PCSK1, PDS5B, FUBP3, PAX4, ZFAND3, H6PD, DUSP9, KCNMA1, HNF4A, SMIM23, OR5V1, HLA-E, ADCY5, ESR1,
PPP1R18, HNF4G, NISCH, IGF2BP3, PDX1, ABCA1, ADAMTS17, PHYHIPL, BUD13, PITX1, RSPO3, TP53INP1, TRIM13, IGF1, KCNJ11, SMARCE1, THADA, SRPRB, KLF9, HHIP, NR1H3, NDUFAF6, IL10, CCNQ, ZMIZ1,
HLA-DPB1, HLA-DPB2, FADS1, OLFM4, PSMC3, RSRC1, MC4R, CPEB4, OR2H1, FANCL, SRR, SCMH1, H3C10, SGSM2, STK33, SDR16C5, SPTA1, C11orf65, TH, KCTD15, PPM1B, PROX1, RASGRP1, LOC399716, HOXB5,
HLA-J, AHCYL2, CAST, DYM, HLA-DOA, SKAP2, OAS1, ATP11AUN, PDGFC, RABEP2, CHL1, RING1, LOXL1, HLA-DPA1, MADCAM1, GRK5, LAMA1, GAB3, DLL1, PAX5, MSRA, SLC17A3, CD226, CDC123, SEC16B,
WFS1, NUPR1, HS6ST3, H2BC11, TOMM40, CTBP1-DT, HMG20A, ANK1, GP2, HNF1A, MICB, SLC30A10, KCNK16, MAS1L, POU5F1, GOPC, DCBLD1, RPTOR, AKAP19, SGCG, OR4S1, COL1A2, TET2, NMUR1, ZMAT4,
ZFP64, LY6G5C, SPMIP9, MSMO1, CDC42EP3, AIF1, OASL, ST6GAL1, NPRL3, COBLL1, LINC02869, DIS3L2, NUDT3, SDHAF4, CHCHD2P9, ZZZ3, VPS26A, NCAM2, ADCY9, NOTCH2, PPP4R3B, GCKR, C2CD4B, BLTP3A, COBL,
PPP2R2A, GALNT2, ZNF311, MRPS22, H2BC15, EFR3B, ZNF438, BTN1A1, TMEM163, FZD3, OR2Y1, GRB10, CD36, ASAH1, PSRC1, ADRA2A, PEPD, VPS13C, IGFBP5, LMX1B, MTAP, DNAH10, UBASH3A, PKHD1, GCK,
KCNQ1, BCDIN3D, DOCK4, ADAMTS9, CCK, NOG, C1QTNF6, CHD2, IGF2, SNX7, LMO1, UMOD, SLC9B2, GDAP1, TTC21B, INHBB, PPARG, SYN2, INS, IGF2-AS, DCD, AHI1, SMARCAD1, TBCE, NPC1,
THSD4, CARMIL1, ARG1, PPARGC1B, PIGF, SS18, EFEMP1, RREB1, FADS2, SLC39A10, NFE2L1, HMGA2, SOX6, TAF4B, PCNX2, ARHGAP15, PGM1, TNFRSF11B, CXCR4, DNAH2, AKAP6, IL2, SNX29, SLC17A1, AP3B1,
STC1, LARGE1, CAMTA1, TANK, IGF2BP2, ZSWIM3, DARS2, CADPS, BACH2, ZNF169, TMEM258, SEC61G, GLIS3, SULF1, LHFPL3, FABP12, TMEFF2, TTC28, PCNX1, CETN3, RORA, SASH1, PCDH9, TSHR, FOSL2,
ADAD2, KCNE4, HPSE2, IDE, ZNF248, AZIN1, SYT1, MTIF3, PCBP3, ALPK1, NR1I3, CMYA5, EDIL3, SLC7A10, MAD2L2, ITPR3, QPCTL, HLA-DQA2, EML6, ZBTB20, NKAIN2, ENG, PTBP2, KCND3, COX6A1,
TSPAN8, SLC31A2, ATP2A1, ROPN1L, DTX1, NEGR1, SV2C, ANAPC4, EPHB1, NR3C2, ADAMTS20, NALF1, NTM, SH3BGRL2, ANKS1B, RBM38, PDE10A, GABRG3, RBMS1, SORCS2, DTX2P1-UPK3BP1-PMS2P11, SLC39A11, TMEM212, UBL4B, MPHOSPH6,
FSTL5, SFRP2, EIF2B5, KCNU1, PDE1C, CYP20A1, GALNT18, FOXP1, FAIM2, DARS1, CEP120, BTG1, LUZP2, KDM2B, RHOU, CAMK1G, ZPBP2, WDR49, TP73, RPS12, JMJD1C, LPAR3, RBM26, ZNF385D, KCNH5,
CDH12, KIF11, KCNK2, TEDDM1, CCN4, SPRY2, PRKD1, CADM2, KLHL13, MAP1A, IL2RB, ANKRD19P, SORBS2, HNF1B, MICA, DELEC1, HAPLN1, EPHA4, PRKCQ, LPP, RBM19, PALM2AKAP2, STOML3, NSUN2, PLSCR5,
VPS18, SNX10, PLAC9, ZBTB16, TLE1, PCDHA1, SPATA31B1P, SAMD13, THSD7B, EIF4E3, TNP2, PBX1, PPP2R2C, HOXB1, EXOC4, FAM174B, LIN7C, CEP112, AMPD3, HFM1, HERPUD1, ZPLD1, CACNA1D, PDE4B, FGF4,
ANKDD1B, DKK3, TBC1D21, GPC6, VEGFA, TRIM38, LRRFIP1, ANO3, KLHL42, CDK17, COL21A1, DUSP29, SLCO3A1, TBXT, HUNK, C1GALT1, IL1RAP, HDAC9, FBN2, NTN1, KLHL36, RARB, NCOA1, ZFPM2, CCBE1,
MEX3B, RPS29, EYA2, PSAT1, TAL2, TGFBR3, LIMK2, SCARB2, ADCY2, MARCHF6, CACNA1C, AKR1E2, PKP1, MDFIC, ADIPOQ, MAP3K1, GAS1, MAPK6P1, BICD1, SNURF, LCT, SERTAD2, SHROOM2, PTH1R, RHBG,
RGS6, POU5F1B, ZNF350, CACNG2, MAGI2, PTCHD3, ACHE, ANXA11, PTPDC1, PTGFRN, FASTKD2, TCERG1L, SPECC1, SYK, SLC22A8, ARID1B, MED13L, REEP3, CDH13, SLC15A5, LINC01465, KDM4C, ADGRV1, PRDM5, LPL,
PFKP, TGFBR2, CCNJL, SQOR, SACK1B, LONRF2, SEC23A, DGKB, SIK3, ASS1P10, RFTN1, DIRAS2, PCDH15, NAALADL2, PMS1, CASR, SUCLA2, PALD1, SIGLECL1, OVCH2, PDZD2, RANBP17, POM121L4P, BPI, ZFAT,
ARHGAP12, AMY1A, ADAM12, PKMYT1, KCNG4, BACH1, TMEM135, ADAD1, STXBP6, EEF1E1, WDR11, CFB, BNC2, IL1RAPL2, GRIK1, SDHAF3, PTTG1, AUH, HTR2A, HDAC4, SEZ6L, KLHL32, THEMIS, IL25, GRHL3,
PI16, ITPKB, ST3GAL1, CCDC171, PTPRM, PTPRD, DYRK1A, IGFBP3, MLN, TMEM61, GPATCH2, CHSY3, ALPP, TBC1D23, LHPP, CTNND2, MGAT5, SALL3, VPS13A, TRUB2, NMNAT2, SLC44A3, SLC35B3, LRATD1, CR2,
PEBP4, FAM81A, XXYLT1, OR10J1, MYO3B, ZDHHC21, TCEAL2, CLSTN2, KCNA10, SAP30L, KCTD8, USP12, GIT2, PEX5L, ZNF664, IFIT1, STAC, LIPA, IFITM8P, SPEF1, LHX8, FAT1, CACNG3, TRERF1, RAD23B,
ELMO1, RPS14, TRAK1, HCN4, LINC00523, CCDC33, INO80D, ANKRD50, CHUK, SLC10A6, COL4A1, SHOC1, ENPP2, SLC19A3, NRXN1, MPZ, CPVL, CYB5R2, SI, MIPEP, CAPSL, PCDH17, RNGTT, KSR2, PIEZO2,
PRL, IL1B, CDK1, STK32C, GHR, ADAMTS14, ZNF239, IL7R, ARSB, PAX7, ADAMTS2, C8orf48, ICA1, OR7E85P, PLS1, RAD51AP2, CRTAC1, ZNF804B, TRAFD1, KLHL1, EYA4, MARCHF1, DLGAP2, WWOX, OLIG2,
MACROD2, SCGN, RPL6, KCNC2, GRM8, SMAD6, CNTN6, HOXB3, MYCBPAP, STUM, ACP7, SLC35C1, CNTNAP2, RORB, IRX6, CCDC92, LPIN2, UNC13B, CFAP418, IL1A, TSPAN5, ANTXR2, DSG3, ULBP3, ZFAND6,
VAV2, ZNF608, ARGLU1, PTPRR, KIAA1671
